four-way junction helicase activity
Candidozyma auris, Gene Ontology annotations

Unwinding a DNA helix of DNA containing four-way junctions, including Holliday junctions, driven by ATP hydrolysis.

Identifier: GO:0009378
Synonyms: ATP-dependent four-way junction DNA helicase activity; ATP-dependent four-way junction helicase activity
Parent terms: is a DNA helicase activity
Aspect: molecular function
Evidence codes: IEA electronic annotation

Genes annotated directly (1):
- B9J08_000907: enables, IEA
